Organism: Homo sapiens
Source: ChEA3 tissue library, fibroblast
Content: genes co-expressed with the factor in samples of this tissue

Co-expressed genes (300):
BMPR1B, RNF122, SLC60A2P1, AC006509.7, NEUROD2, SCYL3, ARHGEF26, AC000367.1, CADPS, SPATA17, PRRG3, FGF12, SLITRK5, SLITRK4, EEF1A1P31, PLD5, BAP1, FAM124A, RGS16, ZBTB20, RAPGEF4, SPATA4, KSR2, KCNJ3, GJD2,
MRPS23, RPSAP48, ZNF280B, GPR83, ADH6, OSBPL6, LIPH, EYA1, LIN52, MIX23, PCDHA5, RP11-484L7.1, RIC3, EGLN3, MAFF, ARID3A, NOG, APOBEC3D, RP11-154D6.2, CHST6, HEPACAM, NTNG1, BTBD7P1, CD226, RP11-44M6.3,
COL19A1, RAD52, ERBB3, ITPRIPL1, DNMT3A, LRRC4C, RBM22P2, KLHL34, LCMT2, CTD-2299E8.1, RSKR, PRCP, NCALD, CACNA1A, ZNF397, GTF2H5, ZNF385D, CSMD1, ENTPD1, CCDC180, RPGRIP1L, HIF3A, APOOL, GDPGP1, XKR4,
PAX1, SLC17A8, MAST4, TNFSF13B, KCNJ15, THAP5, PIGX, DCD, HNRNPA1P54, NPM1P40, MSR1, PLEKHA3, TNRC6B, RP11-24B13.2, PIAS2, RP11-334E6.2, FAM184B, NOX4, SHOX, DNASE1, RHCE, RP11-324H7.1, IL5RA, RBFOX3, FILIP1,
ACSL6, RP11-480O10.2, STRIP2, PDZD7, PER2, SLC35F1, PLAG1, METTL2A, RGS9, GFOD1, LYPD4, MGAT4C, U2AF1L4, COX7B, TIMM50, B3GAT2, CNNM2, RSRC1, ZNF268, MOGAT3, SPINT2, RP11-38O23.4, MACC1, KIAA1210, CYBB,
CNKSR2, BPNT1, MARVELD3, TPM4P1, PATJ, ZC2HC1C, RP11-1113L8.6, SNRPD1, CADM2, YIPF4, PDE11A, PRRT2, MMACHC, KCP, STK31, RAB12, KLHL30, PTAFR, HDHD3, HOMER2, CAMK2B, FZD3, ZDHHC15, TBC1D7, RP5-994D16.11,
ELMO1, FPGT-TNNI3K, FOXD2, ELAVL4, CH17-125A10.1, FAM229B, DPP6, RP3-455H14.1, GRIN2A, PDGFA, PCDHGA10, DAAM1, RP11-354K4.1, RNF24, BTBD9, LANCL3, RDH11, ACYP2, ZNG1E, GPLD1, COX5B, CADM1, KBTBD7, CACNA1D, ZNF333,
RPL32P3, PET100, SLCO2B1, PPM1N, TNFRSF25, EFR3B, CPB1, PCDHAC2, BTN3A2, RP11-586D5.3, BCDIN3D, GNB5, HOOK2, TIPIN, MRPL57, SIX3, COXFA4, MTATP8P2, AMER3, RIPOR2, OR7E126P, SLC29A4, RP4-569D19.5, CISD2, MPLKIP,
KHDRBS2, RP11-196I18.3, PCNX2, USP8, DNALI1, ITGAX, TMEM68, AC098614.1, GCNT3, HTATSF1P1, RP11-179A10.2, SLC25A53, HLA-V, LLNLF-187D8.1, B3GNT7, TIPE1, RP4-657E11.10, MTND3P25, RP11-290O12.1, ZSWIM1, SULT1A1, SCN2B, HYPK, TMA7, COA8,
RP11-93O17.2, ANKS1B, MIXL1, SYT14, RPLP0P2, HNRNPA1P40, FBXL17, NOL4L, CPLX2, RP11-111M22.2, FUT9, RASGEF1B, DNAJC19, SRA1, NCAM1, TRIM33, CTC-425K20.1, SUMO2, SERF1A, C16orf54, PFDN4, SDC3, PCDH9, UQCR10, GADD45GIP1,
RHOXF2B, SENP5, COMMD4, STRADA, NDUFA3, SELENOK, LSM3, MAP3K9, CA14, SEM1, MRPS21, RCN2, POLR2J, CT55, ST7L, GPM6B, EIF5AL1, FFAR2, CXXC4, ADNP, PARD6B, RP11-113I24.1, B3GALT1, RAB11FIP1, PNRC2P1,
DCUN1D3, METTL9, SHROOM1, VCF2, RBX1, TTLL5, SLC26A4, TNFRSF13C, ST8SIA4, SP110, POLR2L, ZNF320, MTHFD2P1, TTC39C, SLC36A2, RHOH, ACVR2B, ZNF578, HNRNPA1P3, SNX22, RRN3P3, ZNF891, NABP1, ANO5, MED12L

Transcription factor: BACH2 (BACH transcriptional regulator 2)
